Organism: Caenorhabditis elegans
Source: WormBase anatomy annotations

Genes expressed here (5):
- baz-2 (Bromodomain adjacent to zinc finger domain protein 2): WBPaper00003997
- egl-18 (Putative transcription factor egl-18): WBPaper00004833
- elt-6 (Transcription factor elt-6): WBPaper00004833
- hcp-3 (Histone H3-like centromeric protein hcp-3): uncertain, WBPaper00005281
- ten-1 (EGF-like domain-containing protein;Teneurin-1;Tox-GHH domain-containing protein): WBPaper00025239

Genes expressed here: WBPaper00040986 (6):
ama-1 ceh-41 myrf-2 R144.3 unc-130 zip-8

Genes expressed here: enriched, WBPaper00061340 (300):
aagr-4, aass-1, acbp-3, acdh-11, acdh-12, acn-1, aco-1, acox-1.1, acox-1.2, acs-5, acsd-1, aldo-2, alh-10, asns-2, B0205.4, B0361.9, B0365.9, B0393.5, best-14, best-8, bus-18, bus-6, C01H6.8, C05C8.7, C06C3.4,
C07A4.2, C09F9.2, C17C3.1, C26B9.3, C26F1.1, C29E4.15, C31C9.7, C39B10.7, C44C1.1, C47E12.13, C48E7.1, C55A6.6, cal-5, cbl-1, ced-1, ceeh-1, cest-24, cest-33, cht-1, chw-1, cki-2, clec-1, clec-196, clec-78, col-121,
col-158, col-76, cpg-20, cpg-24, cpg-8, cpn-2, cpt-4, ctg-1, ctl-2, ctsa-3.2, cuti-1, cutl-2, cyn-6, cyp-13A10, cyp-13B1, cyp-13B2, cyp-29A2, cyp-34A1, cysl-2, D1005.2, D1014.2, daf-22, dao-3, dbd-2, dct-6,
dhhc-4, dhs-21, dhs-27, dhs-28, dhs-4, dnj-20, dpy-10, dpy-11, dpy-14, dpy-17, dpy-2, dpy-3, dpy-7, drd-1, dsl-3, dsl-6, E04F6.6, ech-8, elt-3, erp-44.2, F11E6.9, F15B9.8, F17C8.9, F26E4.3, F27D9.7,
F31C3.6, F32H2.6, F37C4.4, F38B7.2, F40A3.2, F40H3.3, F41C3.2, F44E2.4, F46E10.2, F46F11.7, F46G11.6, F46H5.7, F48D6.4, F48F7.3, F53B3.5, F53F1.2, F55C9.3, F55C9.5, F57B9.1, F58B6.1, F58H10.1, fasn-1, faxc-1, fbn-1, fbxa-46,
fig-1, fkb-3, fkb-7, fln-2, glam-3, gly-6, gmap-1, gpdh-1, gpdh-2, grsp-3, gst-12, gst-20, gst-42, gtnt-2, gtnt-29, gtnt-51, H40L08.2, H41C03.1, hacl-1, hadb-1, ham-2, hch-1, hgo-1, him-8, hsp-25,
hum-4, hxk-1, idh-1, idpp-16, ifa-3, ifb-1, igdb-3, ins-33, ins-34, inx-12, inx-13, inx-5, K02E10.4, K03B8.8, K07B1.4, K08H2.7, K09G1.1, K10D3.6, K11H12.7, kynu-1, lact-5, lact-8, lam-3, let-4, let-653,
let-805, lfe-2, lips-10, lpr-7, lrp-1, M03A1.8, mab-21, maoc-1, mca-2, mcu-1, mecr-2, mfsc-1, mlt-11, mlt-8, mup-4, nab-1, nac-1, nhr-145, nhr-152, nhr-163, nhr-22, nhr-221, nhr-263, nhr-34, nhr-62,
nhr-94, nhr-97, nhx-1, nhx-3, nlp-31, nnt-1, noah-1, noah-2, npr-42, nsy-4, pah-1, pals-1, pax-3, pcbd-1, pdi-2, pgm-2, phlp-2, pmp-2, pmpl-1, pmt-2, pod-2, prx-12, prx-13, prx-14, prx-2,
prx-3, prx-5, prx-6, ptr-1, ptr-23, ptr-25, qdpr-1, R05D3.9, R05H11.2, R12C12.5, R148.5, ras-2, ret-1, rml-3, rml-4, rml-5, sdz-8, sma-1, spin-1, sqt-3, sra-34, srlf-31, sru-20, str-31, sym-1,
T01D1.8, T05E12.8, T09F5.1, T14B4.5, T19B10.5, T19C4.1, T20B3.1, T24C12.3, T25B9.1, T28C6.8, tag-10, tag-273, tbx-11, tdo-2, tep-1, ttr-20, txdc-12.1, txdc-12.2, ugt-25, ugt-58, ugt-60, unc-52, vab-19, vab-3, VC5.2,
ven-1, vgln-1, W04H10.6, W09D6.5, wrt-10, Y102A11A.5, Y106G6D.8, Y110A2AL.4, Y23H5B.8, Y38H8A.1, Y41D4B.6, Y41G9A.10, Y41G9A.5, Y45F10A.7, Y45F10B.59, Y51H4A.24, Y54E5A.8, Y55B1BL.1, Y57G11C.31, Y58A7A.2, Y73C8B.3, zig-3, zip-12, ZK402.3, ZK669.2

Structure: hyp7
Embryonic cell of pedigree ABplappppa, precursor of embryonic large hypodermal syncytium.
Identifier: WBbt:0004671
Synonyms: ABplappppa
Parent terms: is a embryonic cell; is a hyp7 precursor cell
